# Martsolf syndrome 1

Organism: Rattus norvegicus
Source: Rat Genome Database disease ontology annotations
Evidence codes: ISO sequence orthology

A syndrome characterized by intellectual deficit, congenital cataract, and hypogonadotropic hypogonadism that has material basis in homozygous or compound heterozygous mutation in RAB3GAP2 on chromosome 1q41.

Genes annotated directly (7):
- Tubb3 (tubulin, beta 3 class III): ISO from ClinVar PMID:25741868
- Klb (klotho beta): ISO from ClinVar PMID:25741868
- Rab3gap2 (RAB3 GTPase activating non-catalytic protein subunit 2): ISO from OMIM; ISO from ClinVar PMID:23420520
- Igsf10 (immunoglobulin superfamily, member 10): ISO from ClinVar PMID:25741868
- Arhgap5 (Rho GTPase activating protein 5): ISO from ClinVar PMID:25741868
- Fgfr1 (Fibroblast growth factor receptor 1): ISO from ClinVar PMID:25741868
- Arhgap35 (Rho GTPase activating protein 35): ISO from ClinVar PMID:25741868

Identifier: DOID:0111586
Synonyms: MARTS1
Parent terms: is a Martsolf Syndrome
